# triglyceride metabolic process (GO:0006641)

Organism: Rattus norvegicus
Source: miEAA, GO Annotations indirect mature

microRNAs (8):
rno-miR-107-3p, rno-miR-132-3p, rno-miR-181a-5p, rno-miR-212-3p, rno-miR-29a-3p, rno-miR-29b-3p, rno-miR-29c-3p, rno-miR-30a-5p
